GSK3A (glycogen synthase kinase 3 alpha)
Homo sapiens, KEA3, prePPI library

Content: binding partners predicted by PrePPI

Interacting proteins (901):
AAK1, ABL1, ABTB2, ACAP1, ACAP2, ACAP3, ACVR1, ACVR1B, ACVR1C, ACVR2B, ACVRL1, ADAP1, ADCK1, ADCK5, ADCY9, ADIPOQ, ADIPOR1, ADORA1, ADRA1B, ADRA2A, AGAP1, AGAP11, AGAP2, AGAP3, AGAP7P,
AGFG2, AHSG, AKAP1, AKAP9, AKT1, AKT1S1, AKT2, AKT3, ALDOA, ALG12, ALG3, ALK, AMHR2, ANKFY1, ANKK1, ANKLE1, ANKMY2, ANKRD13B, ANKRD16, ANKRD2, ANKRD24, ANKRD37, ANKRD42, ANKRD44, ANKRD52,
ANKRD54, ANKRD65, ANKS1A, ANKS3, ANKS4B, AP2A1, AP3S1, APOA5, APOC3, APP, APPL1, AQP7, AR, ARAF, ARHGDIA, ARHGEF11, ARNT, ARPP19, ASAP1, ASB15, ASB16, ASB6, ASF1A, ASPDH, ASPG,
ASZ1, AURKA, AURKB, AURKC, AXIN1, AXIN2, AXL, B4GALNT2, BAIAP2, BARD1, BCAR1, BCL2L1, BCL3, BCR, BICD1, BIRC5, BMP7, BMPR1A, BMPR1B, BMPR2, BRAF, BRD4, BRSK1, BRSK2, BTK,
BUB1B, C1QTNF2, CACNA1A, CAMK1, CAMK1D, CAMK1G, CAMK2A, CAMK2B, CAMK2D, CAMK2G, CAMKK1, CAMKK2, CAMKV, CAMTA2, CAPN10, CASKIN2, CBLC, CCNA1, CCNA2, CCNB1, CCND1, CCND2, CCND3, CCNE1, CCNF,
CCNG1, CCNK, CCNT1, CCNY, CD276, CDC34, CDC37, CDC42BPA, CDC42BPB, CDC42BPG, CDK1, CDK10, CDK11B, CDK12, CDK13, CDK14, CDK15, CDK16, CDK17, CDK18, CDK2, CDK20, CDK3, CDK4, CDK5,
CDK5R1, CDK5R2, CDK6, CDK7, CDK8, CDK9, CDKL1, CDKL2, CDKL3, CDKL4, CDKL5, CDKN2A, CDKN2C, CDKN2D, CDS1, CDS2, CHEK1, CHKB, CHRNB2, CHUK, CIDEA, CILK1, CISH, CIT, CKS1B,
CKS2, CLK1, CLK2, CLK3, CLK4, CLN3, CLTCL1, CNPPD1, CNR1, COG7, COQ8B, CPNE7, CREB1, CREM, CRYBG1, CSF1R, CSGALNACT1, CSK, CSNK1A1L, CSNK1D, CSNK1E, CSNK1G1, CSNK1G2, CSNK1G3, CSNK2A1,
CSNK2A2, CSNK2A3, CST3, CTNNA1, CTNNB1, CTSB, CTSV, DAG1, DAP, DAPK1, DAPK2, DAPK3, DCLK1, DCLK2, DCLK3, DDR1, DDR2, DEAF1, DGCR8, DGKI, DGKZ, DIPK1B, DLAT, DMPK, DOK4,
DPAGT1, DUSP12, DUSP16, DUSP7, DUSP8, DUSP9, DVL1, DYRK1A, DYRK1B, DYRK2, DYRK3, DYRK4, EBNA1BP2, ECD, EGFR, EGLN2, EHMT1, EIF2AK1, EIF2AK2, EIF2AK4, EIF2B5, EIF4EBP1, EIF4EBP2, ENO1, ENO2,
ENPP1, EPHA1, EPHA10, EPHA2, EPHA3, EPHA4, EPHA5, EPHA6, EPHA7, EPHA8, EPHB1, EPHB2, EPHB3, EPHB4, EPHB6, ERBB2, ERBB3, ERBB4, ERN1, ERN2, ESPN, ESPNL, FAM193B, FCGR2B, FEM1B,
FES, FGF19, FGF21, FGFR1, FGFR2, FGFR3, FGFR4, FGR, FLNA, FLT4, FOXA2, FOXC2, FOXO1, FOXO4, FRAT1, FRS3, FURIN, FUT4, FUT7, FUT8, FYN, G6PC3, G6PD, GAB1, GABBR1,
GAK, GALT, GAPDHS, GBA2, GCHFR, GCK, GDI1, GFUS, GHRL, GHSR, GIP, GIPC1, GIT1, GIT2, GLI3, GLRA1, GLYR1, GMDS, GNAI2, GNAO1, GNAQ, GNAS, GNB1, GNB2, GNB3,
GNE, GNMT, GPAA1, GPD1, GPS1, GPS2, GRAP, GRB10, GRB14, GRB2, GRB7, GRIN2A, GRIN2C, GRK1, GRK2, GRK3, GRK4, GRK5, GRK6, GRK7, GSC, GSK3A, GSK3B, GSKIP, GUCY2D,
GYS1, H6PD, HASPIN, HCAR3, HCK, HDAC4, HDAC5, HDAC6, HEXIM1, HEXIM2, HGS, HHEX, HIPK1, HIPK2, HIPK3, HIPK4, HK1, HKDC1, HNF4A, HRH3, HSF1, HSP90AA1, HSP90AB1, HTR2B, HUNK,
IFNG, IGF1, IGF1R, IGF2, IGFBP1, IKBKB, IKBKE, IL10, IL1B, ILK, INF2, INPP5D, INPPL1, INS, INSR, INSRR, INTS1, IRAK1, IRAK3, IRAK4, IRS1, IRS2, ITPK1, JAK2, JAK3,
KALRN, KANK2, KCTD13, KDM4B, KIDINS220, KRABD3, KRAS, KSR1, LATS1, LATS2, LCK, LIMK1, LIMK2, LMTK1, LMTK2, LPCAT4, LRP6, LRRK1, LRSAM1, LTK, LYN, MADD, MAK, MAP2K1, MAP2K2,
MAP2K3, MAP2K4, MAP2K5, MAP2K6, MAP2K7, MAP3K1, MAP3K10, MAP3K11, MAP3K12, MAP3K13, MAP3K14, MAP3K19, MAP3K2, MAP3K20, MAP3K21, MAP3K4, MAP3K5, MAP3K6, MAP3K7, MAP3K9, MAP4K1, MAP4K2, MAP4K3, MAP4K5, MAPK1,
MAPK10, MAPK11, MAPK12, MAPK13, MAPK14, MAPK15, MAPK3, MAPK4, MAPK6, MAPK7, MAPK8, MAPK8IP1, MAPK8IP2, MAPK9, MAPKAPK2, MAPKAPK3, MAPKAPK5, MAPT, MARK1, MARK2, MARK3, MARK4, MAS1, MAST1, MAST2,
MAST3, MAST4, MATK, MAX, MCL1, MDFI, MDM4, MDN1, MELK, MEN1, MESP1, MIB1, MINK1, MIOX, MKNK1, MKNK2, MLLT1, MLXIPL, MMS19, MOK, MOS, MST1R, MTOR, MUSK, MYC,
MYLK2, MYLK3, MYO3B, N4BP1, NBR1, NCK2, NCOR2, NCS1, NEK1, NEK10, NEK2, NEK3, NEK4, NEK5, NEK6, NEK8, NEK9, NF2, NFKB1, NFKBIA, NFKBIB, NFKBID, NFKBIE, NFKBIL1, NIM1K,
NLK, NOTCH1, NOTCH2, NOTCH3, NOTCH4, NPC1, NPR1, NR1H2, NR1H4, NR2F2, NRBP1, NRBP2, NTRK1, NTRK2, NTRK3, NUAK1, NUAK2, NUDT3, NUDT5, NUDT7, OBSCN, OGA, OGDH, OGDHL, OPRD1,
OS9, OSBPL1A, OTUD7B, OXSR1, PACSIN1, PAK1, PAK2, PAK3, PAK4, PAK5, PAK6, PASK, PC, PCBP2, PCYT1B, PCYT2, PDE3B, PDGFRA, PDGFRB, PDHA1, PDHA2, PDIK1L, PDPK1, PDPK2P, PDX1,
PEA15, PFKFB1, PFKFB2, PFKFB3, PFKFB4, PFKL, PFKM, PFKP, PGAM1, PGK2, PGLS, PGM3, PHIP, PHKG1, PHKG2, PHLDA3, PI4K2A, PI4KB, PICK1, PIK3C3, PIK3CD, PIK3R1, PIK3R3, PIK3R4, PIM1,
PIM2, PIM3, PIP4K2B, PIP5K1C, PISD, PKDCC, PKIA, PKIB, PKIG, PKLR, PKM, PKMYT1, PKN1, PKN3, PLA2G4F, PLA2G6, PLCG1, PLCG2, PLEK, PLK1, PLK3, PLK4, PNCK, PNPLA2, POFUT2,
POLR3B, POMK, PON1, PPARD, PPARGC1A, PPP1CA, PPP1CB, PPP1CC, PPP1R12B, PPP1R16A, PPP1R2, PPP1R3E, PPP2CA, PPP2R1A, PPP2R5A, PPP2R5D, PPP3CC, PPP6C, PRDX2, PRKAA1, PRKAA2, PRKAB1, PRKACA, PRKACB, PRKACG,
PRKAG1, PRKAG2, PRKAG3, PRKAR1B, PRKAR2A, PRKAR2B, PRKCA, PRKCB, PRKCD, PRKCE, PRKCG, PRKCH, PRKCI, PRKCQ, PRKCZ, PRKD1, PRKD2, PRKD3, PRKDC, PRKG1, PRKG2, PRKRIP1, PRKX, PROCA1, PSEN1,
PSEN2, PSKH1, PSKH2, PSMC4, PSMD1, PSMD10, PTK2, PTK2B, PTK6, PTPN1, PTPN11, PTPN2, PTPN3, PTPRA, PTPRE, PTPRF, PTPRN, PXK, PXN, PYDC1, PYGB, PYGO2, RAE1, RAF1, RARA,
RASGRP4, RCAN2, RELA, RET, RGS14, RGS3, RIPK1, RIPK3, ROCK1, ROCK2, ROR1, ROR2, ROS1, RPIA, RPS6KA1, RPS6KA2, RPS6KA3, RPS6KA4, RPS6KA5, RPS6KA6, RPS6KB1, RPS6KB2, RPS6KC1, RPS6KL1, RSF1,
RSKR, RUBCN, RXRA, RYK, SBK1, SBK2, SCAF1, SCAP, SCYL1, SCYL2, SFN, SGK1, SGK2, SGK3, SH2B2, SHC1, SHC3, SHH, SIK1, SIK2, SIK3, SLC25A10, SLC2A4, SLC2A8, SLC35A2,
SLC35A4, SLC35C1, SLC35D2, SLC37A1, SLC37A2, SLC45A1, SLC5A2, SMAD3, SMAD4, SMARCC1, SMG5, SMPD3, SNRK, SNX6, SOCS1, SOCS2, SOCS3, SOCS7, SORBS1, SORT1, SOS1, SOS2, SOX2, SPEG, SPG21,
SPICE1, SPINK5, SPRED2, SPRY4, SRC, SRCIN1, SRF, SRMS, SRPK1, SRPK2, SRPK3, STAR, STAT3, STAT5A, STAT5B, STAT6, STK11, STK16, STK17B, STK24, STK25, STK26, STK3, STK31, STK32B,
STK32C, STK33, STK35, STK36, STK38, STK4, STK40, STKLD1, STRADA, STRADB, STXBP4, SUFU, SYK, SYMPK, SYNJ2, TAF9, TANC1, TANC2, TAOK2, TAOK3, TARBP2, TBC1D10B, TBC1D16, TBC1D22B, TBCK,
TEC, TEK, TESK1, TESK2, TFAP4, TGFB1, TGFBR1, TGFBR2, THRA, TIE1, TIMP1, TIPRL, TLK1, TLK2, TNF, TNIK, TNK1, TNK2, TNKS, TNNI3K, TONSL, TP73, TPCN1, TRAF4, TRAF7,
TRAK2, TRIB1, TRIB2, TRIB3, TRIO, TRMT61A, TSC2, TSSK2, TSSK3, TSSK4, TSSK6, TTBK1, TTBK2, UAP1, UBALD1, UBE2B, UBXN1, UCP2, UCP3, UGDH, UGP2, ULK1, ULK2, ULK3, ULK4,
USF2, USH1G, USP44, VAV2, VEGFB, VRK1, VRK3, VTA1, WDTC1, WEE1, WNK1, WNK2, WNK3, WNT10A, WWP2, YES1, YWHAB, YWHAE, YWHAG, YWHAQ, ZAP70, ZDHHC17, ZFP36, ZFYVE28, ZFYVE9,
ZGPAT
